DrugBank Drug Targets
Organism: Homo sapiens
Source: Harmonizome
Sets of proteins targeted by drugs by manual literature curation

Ethanesulfonic Acid: PPBP
  An alkanesulfonic acid in which the alkyl group directly linked to the sulfo functionality is ethyl. (Chemical Entities of Biological Interest Ontology, CHEBI_42465)
Cis-tetracosenoyl sulfatide: CD1D
Clopidogrel: CES1, CYP2B6, CYP2C19, CYP2C8, CYP3A5, P2RY12
  A thienopyridine that has formula C16H16ClNO2S. (Chemical Entities of Biological Interest Ontology, CHEBI_37941)
Donepezil: ACHE, HTR2A
  Donepezil is a centrally acting reversible acetyl cholinesterase inhibitor. Its main therapeutic use is in the treatment of Alzheimer's disease where it is used to increase cortical acetylcholine. (Chemical Entities of Biological Interest Ontology, CHEBI_53289)
AZD-8330: MAP3K1
751689: ADGRF1, CASR
N-Acetylmethionine: RHO
Dicyclomine: CHRM1, CHRM2, CYP1A1
  The ester resulting from the formal condensation of 1-cyclohexylcyclohexanecarboxylic acid with 2-(diethylamino)ethanol. An anticholinergic, it is used as the hydrochloride to treat or prevent spasm in the muscles of the gastrointestinal tract, particularly that associated with irritable bowel syndrome. (Chemical Entities of Biological Interest Ontology, CHEBI_4514)
L-BENZYLSUCCINIC ACID: CPA1, SCPEP1
INCB7839: ADAM9
nocodazole: HPGDS
  A member of the class of benzimidazoles that is benzimidalole which is substituted at position 2 by a (methoxycarbonyl)amino group and at position 5 by a 2-thienoyl group. It is an antineoplastic agent that exerts its effect by depolymerising microtubules. (Chemical Entities of Biological Interest Ontology, CHEBI_34892)
LATRUNCULIN B: ACTA1, MRTFA, SPIRE2
  A macrolide consisting of a 14-membered bicyclic lactone attached to the rare 2-thiazolidinone moiety. It is obtained from the Red Sea sponge Latrunculia magnifica. (Chemical Entities of Biological Interest Ontology, CHEBI_49703)
(R)—N[2-[1-(aminoiminomethyl)-3-piperidinyl]-1-oxoethyl]-4-(phenylethynyl)-l-phenylalanine methylester: IL2
Sulpiride: BCHE, DRD2, DRD3
Mivacurium: BCHE, CHRM2, CHRM3, CHRNA2
Fosinopril: ACE, SLC15A1, SLC15A2
  A phosphinate ester-containing N-acyl derivative of (4S)-cyclohexyl-L-proline. It is used for the treatment of hypertension and heart failure. A pro-drug, it is hydrolysed in vivo to the corresponding phosphininc acid, fosinoprilat, which is the active metabolite. (Chemical Entities of Biological Interest Ontology, CHEBI_5163)
Aprotinin: CTRB1, KLK1, PLG, PRSS1
5-Mercapto-2-Nitro-Benzoic Acid: IL12B
Dextropropoxyphene: CYP2C8, CYP2C9, CYP3A7, OPRD1, OPRK1, OPRM1
  The (1S,2R)-(+)-diastereoisomer of propoxyphene. (Chemical Entities of Biological Interest Ontology, CHEBI_51173)
Benzthiazide: CA1, CA12, CA2, CA4, CA9, SLC12A3
MLN-02: ITGA4, ITGB7
6-Deoxyglucose: SLC16A1, SLC16A7
Telithromycin: CYP3A5, CYP3A7
Filgrastim: CSF3R, ELANE
AGRO100: IKBKG
XL880: HGF, KDR
3-Mercuri-4-Aminobenzenesulfonamide: CA2
  An arylmercury compound that has formula C6H7HgN2O2S. (Chemical Entities of Biological Interest Ontology, CHEBI_49484)
D-Alanine: SLC16A10
  The D-enantiomer of alanine. (Chemical Entities of Biological Interest Ontology, CHEBI_15570)
Aminophenazone: CYP17A1, CYP2C18, CYP3A7, SLC22A6
  A pyrazolone that is 1,2-dihydro-3H-pyrazol-3-one substituted by a dimethylamino group at position 4, methyl groups at positions 1 and 5 and a phenyl group at position 2. It exhibits analgesic, anti-inflammatory, and antipyretic properties. (Chemical Entities of Biological Interest Ontology, CHEBI_160246)
Salmeterol: ADRB2, CYP2C8, CYP3A5, CYP3A7
